Organism: Homo sapiens
Source: LncTarD

Positively regulated targets (1):
- MEF2D (myocyte enhancer factor 2D): Gastric cancer, ceRNA(miR-422a), chemosensitivity(+); PMID 30195778

Regulator (lncRNA or gene): lncR-D63785
